GO term: prospore membrane leading edge
Species: Candidozyma auris
Database: Gene Ontology annotations
Description: The region of the prospore membrane that extends to surround the spore nucleus; coated with specific proteins that are thought to play a role in prospore membrane organization.
Identifier: GO:0070056
Synonyms: forespore membrane leading edge
Parent terms: is a membrane; part of prospore membrane
Aspect: cellular component
Evidence codes: IEA electronic annotation

Genes annotated directly (1):
- B9J08_002401: located in, IEA
